# Hypertension, Pulmonary

Organism: Homo sapiens
Source: Harmonizome dataset HuGE Navigator Gene-Phenotype Associations
Set type: phenotype
Association: gene-phenotype associations by automated GWAS curation
Measurement: genetic association by text-mining

Genes (87):
F5 ACE HLA-DRB1 LTA HLA-DQB1 BMPR2 CCL5 REN NFKBIL1 BMP6 AGTR1 NOS2 FGA SMAD5 CYP11B2 IL22 IL6 SERTAD1 SLCO1B3 TBX2 ABCC2 IL1B ABCB11 NOS3 GSTP1
TBX4 PLAT TLR2 ENG SLCO1B1 CYP2C9 TIMP3 ADORA2B SMAD1 GALNT13 EDN1 CBLN2 IL1A SMAD6 HLA-DPB1 F13A1 GBA1 CMA1 HBA1 IL10 SMAD9 SERPINE2 PTGIS HBB CYBA
HLA-A EGLN1 SLC6A4 SMAD4 SMAD3 F2 GNB3 HLA-C AGT MAOA SFTPB TLR8 IL2 EPHX1 CPS1 TLR7 AGTR2 IL23R SMAD2 TGFBR2 KCNA5 CYP3A5 TGFB1 KIR3DL1 HLA-B
SERPINE1 MTHFR FGB SLCO2B1 IL1RN ACVRL1 HTR2A TLR9 ALK TLR4 VEGFA EPAS1
